# ZFHX2 (zinc finger homeobox 2)

Organism: Homo sapiens
Source: ChEA3 tissue library, pancreas
Content: genes co-expressed with the factor in samples of this tissue

Co-expressed genes (300):
REC8, PLEKHH1, TBC1D24, L3MBTL1, ZNF827, RGL3, CHFR, BTBD19, MOV10, IFT140, NCKAP5L, CRTC1, SEC31B, RABL2B, KAZN, FAM227A, RILPL1, GALNT16, KCNC4, MAP3K12, DNASE1, ZNRF1, RABL2A, ABCD4, PDZD7,
PCGF3, SLC25A45, SLC38A7, SSPOP, SLC25A29, SRCIN1, CLSTN3, CATSPER2, ZNF621, CPT1C, ACSF3, NAA40, LMBR1L, KDM4B, MATCAP1, MST1, SLC35E2B, ZNF444, EBF4, GTF2IP20, NSUN5P1, GIPR, ATG16L2, ZSWIM8, CHD7,
RBM5, SMARCC2, ZNF618, ZNF154, HERC2P9, CTC-281F24.3, CICP27, HCN3, SPACA6, TNFRSF9, ABCC10, DIP2A, HEMK1, SZT2, FBXO44, UVSSA, VPS53, HIF3A, BLOC1S6, NAIP, SFXN5, CEACAM19, NRXN3, SYNGAP1, TRMT9B,
PPP1R10, TTC21A, EPOR, ABCC6, STARD9, CLUHP3, OBSL1, RSKR, CACNA1A, KMT2D, GSG1, CYLC2, FAM231D, LRSAM1, CBFA2T2, ZBTB48, ZNF891, DOT1L, WDR59, POGZ, SETD5, PSPN, TTLL10, SIDT2, ECHDC2,
CROCCP3, PROSER3, PI4KAP2, HECTD4, TTLL6, CCDC40, LUC7L, FHAD1, CATSPERG, THBS3, TBC1D8B, OGG1, IL11RA, PCBP4, LINC02210, TIPE1, AC156455.2, RP11-574K11.31, AGO3, TRIM41, P2RX4, CROCC, ADGRL1, MYO7A, LRCH3,
GOLGA2P5, ST3GAL2, PRDM16, NYNRIN, POMT2, CIMIP5, KIAA1328, SYT15, SYT2, FARP1, DRC4, TMEM120B, C4orf36, MARCHF9, LRIG2, CEP164, KCTD19, ACCS, USP54, SCAND2P, WNT2B, HINFP, ZSCAN30, ZNF431, NISCH,
ZNF445, TPH1, CCDC162P, RRP7BP, CCDC24, GRIPAP1, PLXNB1, KPNA5, DNAAF1, PTOV1, CACNB3, KCND1, ARID3A, NEIL1, HDAC6, MTMR9LP, RP11-274B21.2, MORC4, TRPV1, PLEKHG6, PNPLA7, RP11-1023L17.1, RP11-166B2.1, RP11-206L10.2, TMEM234,
RPAP2, RGS12, SEMA6C, DVL3, DNHD1, ZNF785, DNAH1, INTS3, TMEM74B, MUM1, ZNF793, STAG3, FBRSL1, ATP9B, ZBTB8B, SCLY, SLC26A11, NADSYN1, TCTN2, MICAL1, SRRM2, GGA1, LAMB2, EFEMP2, STAC2,
ASTN2, ACAD10, TP53I13, CAMK2N1, C2orf81, LDLRAD2, NOPCHAP1, MIPOL1, CLK3, NOL4L, GABBR1, TMEM45A, ORAI2, KIAA0319L, NICN1, SULT1B1, PDE4C, EP400P1, INTU, FAM241A, PFN1P2, PHC1, FCHSD1, POMT1, PACS2,
ZNF532, C2CD2L, ODF2L, TSPOAP1, ZBTB25, DMTF1, ADAMTS13, RNF215, LMF1, GOLGA2P7, FSIP2, CPAMD8, ADAMTS7, R3HDM2, RP11-384K6.6, PCDHGA8, SCAMP4, LPIN3, CCNL2, ZNF605, TTLL3, TMEM94, CAMSAP3, MORN1, EME2,
ADAMTSL3, ATXN2, RAB11FIP1P1, CDKL5, CLN3, ZNF8, ZNF713, ZACN, PLXNA3, PINLYP, PABPN1, RAB36, GGA3, ZNF26, FAM193B, KCNAB3, ZNF710, SCUBE3, ZNF70, SLC13A4, APBA3, ORC4, ZNF609, UBAP1L, KCNH8,
FBXL20, GTF2IP12, NLGN2, CCDC30, C19orf44, LRRC37A2, TRAPPC12, DOCK6, SHC2, NCBP3, CEP89, CIAO3, FBXL2, ZNF37BP, CNKSR3, ARID1A, SLC2A11, TMEM198B, PGAP6, TRIM3, MEIS3, GDPD5, GSTM2, CEP126, NBPF9
